Organism: Xenopus laevis
Source: Gene Ontology annotations
Aspect: molecular function
Evidence codes: IEA electronic annotation

Genes annotated directly (1):
- ppme1.S: enables, IEA

GO term: protein methylesterase activity
Catalysis of the reaction: protein amino acid methyl ester + H2O = protein amino acid + methanol.
Identifier: GO:0051723
Synonyms: protein carboxylic ester hydrolase activity
Parent terms: is a carboxylic ester hydrolase activity; is a catalytic activity, acting on a protein
